Organism: Caenorhabditis elegans
Source: WormEnrichr library RNAi Phenotypes WormBase 2018
Set type: genes associated with a phenotype

Genes (21):
pop-1, ser-2, mig-5, rho-1, daam-1, sys-1, lit-1, vps-35, dlg-1, mbk-2, dsh-2, let-502, arl-8, dsh-1, let-413, plr-1, cam-1, wrm-1, prkl-1, hda-1, apr-1

Gene list: cell polarity variant WBPhenotype:0000104
